# PROBENECID

Organism: Homo sapiens
Source: DGIdb

Targets (10):
- SLC22A6 (solute carrier family 22 member 6): inhibitor; ChEMBL, GuideToPharmacology
- SLCO1C1 (solute carrier organic anion transporter family member 1C1): inhibitor; GuideToPharmacology
- TAS2R16 (taste 2 receptor member 16): inhibitor; GuideToPharmacology
- ABCC1 (ATP binding cassette subfamily C member 1 (ABCC1 blood group)): NCI
- AR (androgen receptor): DTC
- G6PD (glucose-6-phosphate dehydrogenase): FDA
- ABCB1 (ATP binding cassette subfamily B member 1): NCI, PharmGKB
- SLC22A11 (solute carrier family 22 member 11): inhibitor; ChEMBL, TEND, TdgClinicalTrial
- TAS2R38 (taste 2 receptor member 38): inhibitor; GuideToPharmacology
- SLC22A8 (solute carrier family 22 member 8): inhibitor; ChEMBL, DTC, TEND, TTD, TdgClinicalTrial
